decreased size of the cardiac ventricle
Xenopus tropicalis, Xenbase phenotype annotations

An abnormal reduction in the size of the cardiac ventricle.

Identifier: XPO:0103416
Synonyms: abnormally small cardiac ventricle

Genes whose perturbation gives this phenotype (1):
- smc5 (structural maintenance of chromosomes 5): CRISPR PMID:38203602
